Organism: Schizosaccharomyces pombe
Source: Gene Ontology annotations
Aspect: molecular function
Evidence codes: ISM sequence model

Genes annotated directly (1):
- fsh2: enables, ISM

Further genes annotated to more specific terms (20):
cpy1, dpp1, dpp2, htr11, htr12, isp6, kex1, krp1, lon1, mmp1, mmp2, ppp16, psp3, rbd1, rbd2, rbd3, rbd4, sec11, sxa2, tpp2

GO term: serine hydrolase activity
Catalysis of the hydrolysis of a substrate by a catalytic mechanism that involves a catalytic triad consisting of a serine nucleophile that is activated by a proton relay involving an acidic residue (e.g. aspartate or glutamate) and a basic residue (usually histidine).
Identifier: GO:0017171
Parent terms: is a hydrolase activity
Child terms with annotated genes: serine-type peptidase activity (20)
